Structure: lobula intrinsic neuron ChaLinew1
Species: Drosophila melanogaster
Database: Alliance of Genome Resources curated wild-type expression
Description: Lobula intrinsic neuron that arborizes in lobula layers 2, 3, 4 and 5 and extends its processes to the central brain. It is a cholinergic neuron (Varija Raghu et al., 2011).
Identifier: FBbt:00110087
Synonyms: ChaLinew1
Parent terms: is a adult optic lobe neuron; is a lobula intrinsic neuron; is a adult cholinergic neuron

Genes expressed here (1):
- ChAT (Choline acetyltransferase): (adult stage, in situ reporter) PMID:21120933
